Factor: UPF1 (UPF1 RNA helicase and ATPase) (part 2 of 3)
Species: Homo sapiens
Database: GTRD 20.06
Method: at least one ChIP-seq meta-cluster of the factor in the promoter, -1000 to +100 bp from the transcription start site

Bound genes, continued:
ENSG00000248590, ENSG00000248652, ENSG00000248767, ENSG00000248795, ENSG00000248807, ENSG00000248873, ENSG00000248884, ENSG00000249129, ENSG00000249149, ENSG00000249206, ENSG00000249330, ENSG00000249572, ENSG00000249741, ENSG00000249829, ENSG00000249898, ENSG00000249967, ENSG00000250039, ENSG00000250105, ENSG00000250159, ENSG00000250195, ENSG00000250238, ENSG00000250247, ENSG00000250316, ENSG00000250343, ENSG00000250385,
ENSG00000250393, ENSG00000250448, ENSG00000250496, ENSG00000250600, ENSG00000250692, ENSG00000250860, ENSG00000251012, ENSG00000251203, ENSG00000251254, ENSG00000251301, ENSG00000251366, ENSG00000251405, ENSG00000251508, ENSG00000251550, ENSG00000252190, ENSG00000252574, ENSG00000252804, ENSG00000253234, ENSG00000253320, ENSG00000253338, ENSG00000253362, ENSG00000253379, ENSG00000253382, ENSG00000253390, ENSG00000253395,
ENSG00000253434, ENSG00000253477, ENSG00000253549, ENSG00000253552, ENSG00000253563, ENSG00000253618, ENSG00000253666, ENSG00000253669, ENSG00000253858, ENSG00000253954, ENSG00000254186, ENSG00000254190, ENSG00000254271, ENSG00000254279, ENSG00000254286, ENSG00000254455, ENSG00000254481, ENSG00000254483, ENSG00000254500, ENSG00000254512, ENSG00000254732, ENSG00000254779, ENSG00000254883, ENSG00000254887, ENSG00000254973,
ENSG00000254988, ENSG00000255104, ENSG00000255125, ENSG00000255136, ENSG00000255182, ENSG00000255232, ENSG00000255236, ENSG00000255293, ENSG00000255313, ENSG00000255318, ENSG00000255327, ENSG00000255354, ENSG00000255443, ENSG00000255507, ENSG00000255519, ENSG00000255533, ENSG00000255568, ENSG00000255835, ENSG00000255872, ENSG00000255916, ENSG00000255949, ENSG00000256030, ENSG00000256100, ENSG00000256248, ENSG00000256280,
ENSG00000256494, ENSG00000256499, ENSG00000256514, ENSG00000256851, ENSG00000257129, ENSG00000257135, ENSG00000257246, ENSG00000257341, ENSG00000257355, ENSG00000257512, ENSG00000257599, ENSG00000257658, ENSG00000257844, ENSG00000257894, ENSG00000258011, ENSG00000258048, ENSG00000258285, ENSG00000258411, ENSG00000258427, ENSG00000258466, ENSG00000258503, ENSG00000258658, ENSG00000258674, ENSG00000258777, ENSG00000258881,
ENSG00000258964, ENSG00000258982, ENSG00000259022, ENSG00000259059, ENSG00000259115, ENSG00000259144, ENSG00000259161, ENSG00000259162, ENSG00000259171, ENSG00000259205, ENSG00000259296, ENSG00000259304, ENSG00000259319, ENSG00000259333, ENSG00000259347, ENSG00000259353, ENSG00000259424, ENSG00000259440, ENSG00000259461, ENSG00000259475, ENSG00000259493, ENSG00000259577, ENSG00000259592, ENSG00000259632, ENSG00000259669,
ENSG00000259685, ENSG00000259738, ENSG00000259755, ENSG00000259848, ENSG00000259854, ENSG00000259863, ENSG00000259971, ENSG00000259990, ENSG00000259992, ENSG00000260018, ENSG00000260165, ENSG00000260213, ENSG00000260281, ENSG00000260498, ENSG00000260545, ENSG00000260729, ENSG00000260742, ENSG00000260932, ENSG00000260944, ENSG00000261130, ENSG00000261202, ENSG00000261220, ENSG00000261427, ENSG00000261461, ENSG00000261485,
ENSG00000261487, ENSG00000261574, ENSG00000261575, ENSG00000261793, ENSG00000261915, ENSG00000262304, ENSG00000262670, ENSG00000262898, ENSG00000262903, ENSG00000263063, ENSG00000263146, ENSG00000263179, ENSG00000263219, ENSG00000263453, ENSG00000263627, ENSG00000263917, ENSG00000263958, ENSG00000264527, ENSG00000264914, ENSG00000264958, ENSG00000265170, ENSG00000265690, ENSG00000266013, ENSG00000266076, ENSG00000266256,
ENSG00000266441, ENSG00000266647, ENSG00000266929, ENSG00000266933, ENSG00000266973, ENSG00000267002, ENSG00000267110, ENSG00000267125, ENSG00000267142, ENSG00000267174, ENSG00000267203, ENSG00000267209, ENSG00000267239, ENSG00000267280, ENSG00000267282, ENSG00000267324, ENSG00000267340, ENSG00000267395, ENSG00000267417, ENSG00000267477, ENSG00000267526, ENSG00000267533, ENSG00000267558, ENSG00000267570, ENSG00000267594,
ENSG00000267640, ENSG00000267642, ENSG00000267656, ENSG00000267691, ENSG00000267751, ENSG00000267778, ENSG00000267905, ENSG00000267980, ENSG00000268336, ENSG00000268751, ENSG00000268870, ENSG00000268938, ENSG00000269038, ENSG00000269151, ENSG00000269388, ENSG00000269458, ENSG00000269516, ENSG00000269546, ENSG00000269584, ENSG00000269779, ENSG00000269800, ENSG00000269837, ENSG00000269939, ENSG00000270149, ENSG00000270209,
ENSG00000270412, ENSG00000270434, ENSG00000270504, ENSG00000270587, ENSG00000270673, ENSG00000270705, ENSG00000270876, ENSG00000270889, ENSG00000270993, ENSG00000271022, ENSG00000271071, ENSG00000271119, ENSG00000271150, ENSG00000271200, ENSG00000271220, ENSG00000271253, ENSG00000271576, ENSG00000271707, ENSG00000271857, ENSG00000271959, ENSG00000272057, ENSG00000272081, ENSG00000272086, ENSG00000272139, ENSG00000272146,
ENSG00000272205, ENSG00000272273, ENSG00000272297, ENSG00000272384, ENSG00000272431, ENSG00000272459, ENSG00000272619, ENSG00000272692, ENSG00000272710, ENSG00000272752, ENSG00000272853, ENSG00000272888, ENSG00000272894, ENSG00000272933, ENSG00000273004, ENSG00000273167, ENSG00000273249, ENSG00000273341, ENSG00000273570, ENSG00000273596, ENSG00000273677, ENSG00000273734, ENSG00000274272, ENSG00000274414, ENSG00000274420,
ENSG00000274525, ENSG00000274605, ENSG00000274627, ENSG00000274922, ENSG00000275012, ENSG00000275437, ENSG00000275785, ENSG00000276067, ENSG00000276087, ENSG00000276109, ENSG00000276210, ENSG00000276556, ENSG00000276609, ENSG00000276678, ENSG00000277056, ENSG00000277227, ENSG00000277705, ENSG00000277878, ENSG00000277977, ENSG00000277994, ENSG00000278041, ENSG00000278200, ENSG00000278237, ENSG00000278333, ENSG00000278487,
ENSG00000278630, ENSG00000278822, ENSG00000278919, ENSG00000278933, ENSG00000278934, ENSG00000278983, ENSG00000279030, ENSG00000279036, ENSG00000279063, ENSG00000279117, ENSG00000279162, ENSG00000279212, ENSG00000279227, ENSG00000279283, ENSG00000279306, ENSG00000279336, ENSG00000279369, ENSG00000279393, ENSG00000279414, ENSG00000279441, ENSG00000279487, ENSG00000279498, ENSG00000279536, ENSG00000279573, ENSG00000279605,
ENSG00000279608, ENSG00000279611, ENSG00000279613, ENSG00000279653, ENSG00000279693, ENSG00000279719, ENSG00000279722, ENSG00000279725, ENSG00000279730, ENSG00000279747, ENSG00000279757, ENSG00000279759, ENSG00000279835, ENSG00000279878, ENSG00000279916, ENSG00000279933, ENSG00000279989, ENSG00000280152, ENSG00000280168, ENSG00000280189, ENSG00000280262, ENSG00000280277, ENSG00000280309, ENSG00000280332, ENSG00000280355,
ENSG00000280357, ENSG00000280369, ENSG00000280377, ENSG00000280387, ENSG00000280417, ENSG00000280485, ENSG00000280717, ENSG00000280852, ENSG00000281348, ENSG00000281635, ENSG00000281769, ENSG00000281880, ENSG00000282033, ENSG00000282718, ENSG00000282968, ENSG00000283000, ENSG00000283010, ENSG00000283023, ENSG00000283052, ENSG00000283065, ENSG00000283208, ENSG00000283233, ENSG00000283265, ENSG00000283342, ENSG00000283368,
ENSG00000283430, ENSG00000283483, ENSG00000283494, ENSG00000283529, ENSG00000283590, ENSG00000283620, ENSG00000283635, ENSG00000283686, ENTPD4, ENTR1, ENTREP2, ENTREP3, EP300, EP400, EPB41L3, EPC1, EPC1-AS1, EPC2, EPCIP-AS1, EPHA1, EPHB1, EPHB2, EPHB4, EPHB6, EPIST,
EPN1, EPO, EPPK1, EPS15L1, EPS8L1, EPS8L2, EPX, ERC1, ERCC1, ERCC3, ERCC6L2, ERCC6L2-AS1, ERF, ERFE, ERG, ERGIC1, ERICH1, ERICH6, ERO1B, ERP29, ERVFC1, ESPL1, ESPN, ESRRA, ESRRG,
ESYT2, ETNK1, ETNK2, ETS1, ETS2, EVA1A, EVA1CP6, EVI5L, EXD3, EXOC3L4, EYA2, EYA4, EYS, EZH2, F12, F2RL1, F5, F7, FAAH, FAAP100, FAAP20, FABP3, FABP5P3, FADD, FADS6,
FAHD1, FALEC, FAM107B, FAM111A, FAM117B, FAM120B, FAM131A, FAM131B, FAM131C, FAM131C2P, FAM135A-AS1, FAM135B, FAM149B1, FAM153A, FAM168B, FAM169A, FAM171A1, FAM174A, FAM178B, FAM184A, FAM186B, FAM193B, FAM209B, FAM20A, FAM20C,
FAM217B, FAM222A, FAM228B, FAM229A, FAM230C, FAM32A, FAM53A, FAM76B, FAM78A, FAM78B, FAM81A, FANCA, FANCD2OS, FANCM, FAR2, FARP1, FARP2, FASN, FASTK, FASTKD1, FAT2, FAUP3, FAXDC2, FBF1, FBH1,
FBLN1, FBLN2, FBLN7, FBLP1, FBRSL1, FBXL13, FBXL14, FBXL17, FBXL19, FBXL4, FBXL5, FBXL6, FBXL7, FBXL8, FBXO11, FBXO2, FBXO24, FBXO31, FBXO33, FBXO4, FBXO44, FBXO9, FBXW5, FCAMR, FCGR3A,
FCHO1, FCHSD2, FCRL4, FCRLA, FDFT1, FDXACB1, FENDRR, FER1L4, FERP1, FES, FEZ2, FEZF2, FGD2, FGD4, FGD5-AS1, FGD5P1, FGF11, FGF12, FGF12-AS1, FGF18, FGF2, FGF20, FGF22, FGF3, FGF4,
FGF8, FGF9, FGFBP3-AS1, FGFR1, FGFR2, FGFR3, FGFR4, FHDC1, FHIP2A, FHIP2B, FHL1, FHOD1, FIBCD1, FIGN, FILIP1L, FIMP1, FIRRM, FIZ1, FJX1, FKBP10, FKBP1B, FKBP4, FKBP5, FKBP9, FKRP,
FLAD1, FLG-AS1, FLNA, FLNC, FLOT1, FLOT2, FLT1, FLT3, FLT4, FLVCR2, FLYWCH1, FLYWCH1P1, FMN2, FMO7P, FN1, FN3K, FN3KRP, FNBP1, FNDC10, FNDC11, FNDC4, FNIP2, FOSL2, FOXA1, FOXC1,
FOXC2, FOXD1, FOXD3-AS1, FOXF1, FOXF2, FOXJ2, FOXJ3, FOXK1, FOXK2, FOXL2NB, FOXN3, FOXN3-AS1, FOXN4, FOXO1, FOXO1B, FOXO3B, FOXP1, FOXP2, FOXP4, FOXP4-AS1, FOXRED1, FOXRED2, FPGS, FRAT1, FRG1CP,
FRG1FP, FRMD1, FRMD8, FRMPD1, FRRS1L, FRS3, FRY, FSD1, FSIP2, FST, FSTL1, FSTL4, FTCD, FTCDNL1, FTLP20, FTMT, FUBP3, FUOM, FURIN, FUS, FUT6, FUT8, FXN, FYN, FYTTD1,
FZD6, FZD7, FZD8, FZD9, G3BP1, G6PC1, GAA, GAB2, GAB4, GABBR2, GABPB1, GABRA2, GABRA5, GABRB3, GABRG3, GAD2, GADL1, GAL, GAL3ST1, GAL3ST4, GALC, GALE, GALK1, GALNS, GALNT1,
GALNT10, GALNT11, GALNT12, GALNT13, GALNT14, GALNT17, GALNT7-DT, GALNT9, GALNTL5, GALR2, GALT, GAMT, GAMTP2, GAPVD1, GAREM1, GAREM2, GARIN1A, GARIN1B, GARNL3, GARS1, GAS1, GAS2, GAS2L1P2, GAS6, GAS6-DT,
GAS7, GATA4, GATAD2A, GATD1, GATD1-DT, GATM, GBE1, GBP1, GBX1, GCC2, GCC2-AS1, GCDH, GCFC2, GCGR, GCLC, GCLM, GCN1, GDA, GDAP2, GDF1, GDF10, GDF11, GDF6, GDF9, GDI1,
GDI2, GDNF, GDPD5, GEMIN4, GET4, GFER, GFI1, GFI1B, GGA1, GGTA1, GINS2, GIPC1, GIPC3, GIT1, GJA3, GJC1, GJE1, GLB1, GLB1L2, GLB1L3, GLCCI1, GLDC, GLDN, GLG1, GLI2,
GLI3, GLI4, GLIPR1L1, GLIPR2, GLIS3, GLO1, GLP1R, GLRB, GLRX5, GLRX5P3, GLS, GLS2, GLT1D1, GLTP, GLYR1, GM2A, GMDS-DT, GMEB2, GMFG, GMPR, GNA11, GNA13, GNAL, GNAO1, GNAO1-DT,
GNAQ, GNAS, GNAS-AS1, GNAT1, GNB1, GNB1-DT, GNB2, GNB4, GNB5, GNG2, GNG7, GNL1, GNL2, GNL3, GNPDA1, GNPTG, GOLGA3, GOLGA6L9, GOLM1, GON4L, GORASP1, GPATCH2L, GPD1L, GPER1, GPHA2,
GPHN, GPI, GPLD1, GPN2, GPN2-AS1, GPNMB, GPR12, GPR137C, GPR139, GPR143, GPR146, GPR151, GPR153, GPR157, GPR158, GPR160, GPR173, GPR26, GPR27, GPR3, GPR39, GPR61, GPR75, GPR75-ASB3, GPR85,
GPRASP1, GPRC5A, GPRC5B, GPRIN1, GPS1, GPS2, GPT2, GPX4, GRAMD1B, GRAMD2A, GRAMD2B, GRAMD4, GRB10, GRB14, GREB1L, GREB1L-DT, GREM1, GRHL1, GRHL3, GRIA1, GRID1, GRIK3, GRIK4, GRIN1, GRIN2A,
GRIN2C, GRIN3B, GRIP2, GRK3, GRK3-AS1, GRK5, GRK6, GRK7, GRM4, GRM6, GRM8, GRPEL1, GSAP, GSDMD, GSDME, GSE1, GSG1L, GSPT1, GSR, GSTA4, GSTA5, GSX2, GTF2I, GTF2IRD1, GTF2IRD2B,
GTF3C1, GTPBP2, GTSF1L, GUCA1A, GUCY1A1, GUCY1A2, GUCY2GP, GUSBP11, GUSBP5, H1-0, H1-2, H1-3, H2AC13, H2BC12, H3-3B, H3C12, H3P42, HACD3, HADH, HAGH, HAGLR, HAND2, HAND2-AS1, HAO2, HAP1,
HAPLN4, HAPSTR2, HAS3, HAUS1, HBQ1, HCAR1, HCFC1, HCFC1R1, HCG15, HCG27, HCN1, HCN2, HDAC1, HDAC11, HDAC11-AS1, HDAC4-AS1, HDAC7, HDAC9, HDGF, HDGFL3, HDHD5, HDHD5-AS1, HEATR5B, HEBP2, HECTD1,
HECTD2, HECTD4, HECW1, HECW2, HELZ, HES2, HES4, HES5, HES6, HEXA, HEXA-AS1, HEXB, HEXD, HEY1, HEY2, HEY2-AS1, HEYL, HGFAC, HGH1, HGSNAT, HHEX, HHIP, HHIP-AS1, HIBADH, HIBCH,
HIC1, HIGD1B, HINT1, HIPK1, HIPK3, HIRA, HIVEP1, HIVEP2, HIVEP3, HJURP, HKDC1, HLF, HM13, HM13-IT1, HMCN1, HMCN2, HMG20A, HMG20B, HMGA2-AS1, HMGB1P17, HMGB2, HMGN1, HMGN1P19, HMGXB3, HMX1,
HNF4A, HNRNPA1L2, HNRNPA2B1, HNRNPA3P2, HNRNPA3P7, HNRNPAB, HNRNPH1, HNRNPK, HOGA1, HOMER2, HOMER3, HOOK2, HORMAD1, HOXA-AS3, HOXA10, HOXA10-AS, HOXA13, HOXA3, HOXA4, HOXA5, HOXA9, HOXB3, HOXB7, HOXC8, HOXD1,
HOXD10, HOXD13, HOXD3, HOXD8, HP1BP3, HPCAL1, HPN, HPS1, HPS6, HR, HRH1, HRH2, HRH3, HRK, HS1BP3, HS3ST2, HS3ST6, HS6ST1, hsa-mir-423, HSD11B2, HSD17B2, HSDL1, HSF1, HSF4, HSF5,
HSP90AA1, HSPA12A, HSPA14, HSPA5, HSPB1, HSPB6, HSPG2, HTATSF1, HTR5BP, HTR6, HTR7, HTRA1, HYMAI, HYOU1, IAH1, IBA57, ICMT, ICMT-DT, ID2-AS1, ID4, IDH1, IDH1-AS1, IDH3A, IDI1, IDUA,
IFFO1, IFFO2, IFITM10, IFNGR2, IFNLR1, IFRD2, IFT122, IFT140, IFT172, IFT20, IFT52, IFT81, IGDCC3, IGF1R, IGF2, IGF2-AS, IGF2BP2, IGF2BP3, IGF2R, IGFBP3, IGFBP6, IGFBP7, IGFL4, IGFN1, IGHD1-1,
IGHD2-8, IGHMBP2, IGHVIII-82, IGLC4, IGLJ4, IGLV2-18, IGLV3-32, IGLV3-7, IGLV5-48, IGLV8-61, IGSF11, IGSF3, IHH, IK, IKBKB, IKZF2, IL11RA, IL12A-AS1, IL13, IL17B, IL17D, IL17RE, IL1R1, IL4R, IL6R,
IL6ST, IL7, ILDR2, ILF3, ILF3-DT, ILRUN-AS1, IMMP2L, IMPDH1, IMPDH2, INAFM1, INAFM2, INCA1, ING4, ING5, INHBB, INKA2, INKA2-AS1, INO80E, INPP1, INPP4A, INPP5A, INPP5E, INPPL1, INS, INSIG1,
INSIG1-DT, INSM1, INSM2, INSYN2A, INTS15, INTS3, IP6K2, IPO11, IPO5, IPO7, IPO8, IPPK, IQCB1, IQCH-AS1, IQGAP2, IQSEC1, IQSEC3, IRF1, IRF2, IRF2-DT, IRF2BP2, IRF3, IRF4, IRF8, IRS1,
IRX1, IRX4, IRX4-DT, IRX5, ISCU, ISM1, ISM2, IST1, ITFG2, ITFG2-AS1, ITGA10, ITGA11, ITGA3, ITGA4, ITGA5, ITGA7, ITGA9, ITGAE, ITGB1, ITGB1-DT, ITGB2, ITGB4, ITGB5, ITIH1, ITPK1,
ITPKA, ITPKB, ITPR1, ITPR2, ITPRID1, ITPRID2, ITPRIPL1, ITPRIPL2, ITSN1, ITSN2, IZUMO4, JADE1, JADE3, JAKMIP1-DT, JARID2, JDP2, JMJD1C, JMJD4P1, JMJD8, JMY, JPH3, JRK, JSRP1, JUND, KANK1,
KANK3, KANK4, KANSL1, KANSL1-AS1, KASH5, KAT2B, KAT5, KAT6B, KAT8, KATNA1, KATNAL1, KATNAL2, KATNB1, KBTBD11, KBTBD11-AS1, KBTBD2, KBTBD6, KCMF1, KCNA2, KCNA3, KCNA6-AS1, KCNC1, KCNC4, KCND1, KCND3,
KCNG2, KCNG3, KCNH2, KCNH5, KCNH8, KCNIP1, KCNIP3, KCNIP4, KCNJ12, KCNJ2, KCNJ2-AS1, KCNJ4, KCNK10, KCNK12, KCNK3, KCNK4, KCNK6, KCNK9, KCNN1, KCNN2, KCNQ1, KCNQ1-AS1, KCNQ2, KCNQ3, KCNQ4,
KCNS2, KCNS3, KCNT1, KCP, KCTD1, KCTD15, KCTD19, KCTD20, KCTD3, KDM1B, KDM2A, KDM2B, KDM3B, KDM5B, KDM7A, KDM7A-DT, KDSR, KDSR-DT, KHDRBS2, KHDRBS3, KHSRP, KIAA0232, KIAA0513, KIAA0586, KIAA1549,
KIAA1614, KIAA1614-AS1, KIAA1671, KIAA1755, KIF13A, KIF17, KIF19, KIF1A, KIF1C, KIF20A, KIF21B, KIF22, KIF3B, KIF5A, KIFC2, KIFC3, KILH, KLC4, KLF10, KLF11, KLF13, KLF14, KLF16, KLF3, KLF4,
KLHDC4, KLHDC8A, KLHDC9, KLHL12, KLHL17, KLHL2, KLHL29, KLHL3, KLHL35, KLHL36, KLHL42, KLK11, KLK6, KLK7, KLLN, KMT2A, KMT2B, KMT2C, KMT2D, KMT2E, KMT5A, KMT5AP2, KMT5B, KRABD3, KREMEN1,
KREMEN2, KRIT1, KRT19P6, KRT40, KRT41P, KRT7, KRT8P12, KRT8P37, KRT8P38, KRTAP13-2, KRTAP2-2, KRTCAP2, KSR1, KTN1, KTN1-AS1, KYAT1, L3MBTL1, L3MBTL4, LAIR1, LAMA3, LAMA5, LAMB1, LAMC1, LAMC3, LAPTM4B,
LARGE-AS1, LARGE1, LARGE2, LARP1, LARP4B, LARP6, LATS2, LAYN, LBH, LBHD1, LBX1-AS1, LCA5L, LCAT, LCE3D, LCMT1-AS2, LCN2, LCN8, LCOR, LCP1, LDLR, LDLRAD3, LDLRAD4, LDOC1, LEF1, LEF1-AS1,
LEMD1, LEO1, LEPR, LETM1, LETMD1, LFNG, LGALS16, LGALS3, LGI2, LGR6, LHCGR, LHFPL4, LHX2, LHX2-AS1, LHX3, LIFR, LIFR-AS1, LILRB4, LIMA1, LIMD1, LIMD2, LIMK1, LIMS2, LIN28B, LIN28B-AS1,
LIN7B, LIN9, LINC00243, LINC00304, LINC00327, LINC00345, LINC00452, LINC00486, LINC00499, LINC00605, LINC00607, LINC00628, LINC00659, LINC00662, LINC00682, LINC00839, LINC00881, LINC00924, LINC00942, LINC00964, LINC01005, LINC01011, LINC01087, LINC01089, LINC01108,
LINC01142, LINC01144, LINC01260, LINC01266, LINC01300, LINC01305, LINC01381, LINC01498, LINC01511, LINC01558, LINC01564, LINC01566, LINC01581, LINC01582, LINC01586, LINC01664, LINC01665, LINC01750, LINC01820, LINC01871, LINC01890, LINC01919, LINC01925, LINC01945, LINC01956,
LINC01963, LINC01968, LINC01972, LINC01986, LINC02028, LINC02068, LINC02112, LINC02125, LINC02210, LINC02236, LINC02251, LINC02323, LINC02410, LINC02440, LINC02523, LINC02611, LINC02612, LINC02615, LINC02684, LINC02710, LINC02754, LINC02762, LINC02837, LINC02846, LINC02899,
LINC02907, LINC02936, LINC02981, LINC02985, LINC03062, LINGO1, LIPA, LITAF, LITATS1, LLGL2, LMBR1, LMBR1L, LMF1, LMLN, LMNB2, LMO1, LMO2, LMO4, LMTK1, LMTK3, LMX1A, LMX1B, LMX1B-DT, LNCATV, LNCOC1,
LOC100128093, LOC100128770, LOC100129434, LOC100130018, LOC100131080, LOC100287290, LOC100289479, LOC100419928, LOC100419977, LOC100420254, LOC100420423, LOC100421622, LOC100505942, LOC100505985, LOC100506235, LOC100507384, LOC100652758, LOC101927410, LOC101927702, LOC101927708, LOC101928016, LOC101928087, LOC101928446, LOC101928782, LOC101928924,
LOC101929270, LOC101929536, LOC101930028, LOC102723324, LOC102723566, LOC102723701, LOC102723971, LOC102724323, LOC105369147, LOC105370473, LOC105370769, LOC105370887, LOC105370947, LOC105371083, LOC105371335, LOC105371508, LOC105371734, LOC105372058, LOC105372068, LOC105372295, LOC105372424, LOC105372430, LOC105372705, LOC105373974, LOC105374328,
LOC105374901, LOC105375781, LOC105375844, LOC105377205, LOC105377489, LOC105379109, LOC105379311, LOC107984851, LOC107984948, LOC107984970, LOC107985640, LOC107985792, LOC107986494, LOC107987014, LOC112268270, LOC115308161, LOC124900193, LOC124900217, LOC124900266, LOC124900294, LOC124900353, LOC124900372, LOC124900382, LOC124900433, LOC124900521,
LOC124900637, LOC124901582, LOC124902572, LOC124902824, LOC124903372, LOC124903398, LOC124903670, LOC124903750, LOC124903852, LOC124904048, LOC124904403, LOC124904434, LOC124904642, LOC124904890, LOC124905258, LOC124905349, LOC124906194, LOC124906209, LOC124906380, LOC124906712, LOC124907890, LOC124907978, LOC124908064, LOC124909376, LOC154449,
LOC284798, LOC338694, LOC359819, LOC375196, LOC388282, LOC389199, LOC392145, LOC392787, LOC401442, LOC729732, LOH12CR2, LOHAN2, LONRF1, LOXL1, LOXL1-AS1, LOXL4, LPAR1, LPCAT1, LPGAT1, LPGAT1-AS1, LPIN1, LPIN2, LPP, LPP-AS2, LRATD2,
LRBA, LRCH4, LRFN4, LRFN5, LRIG1, LRIT1, LRMDA, LRP10, LRP11, LRP12, LRP3, LRP4-AS1, LRP5, LRP5L, LRP6, LRP8, LRPPRC, LRRC14, LRRC14B, LRRC24, LRRC27, LRRC28, LRRC3, LRRC3-DT, LRRC36,
LRRC37A17P, LRRC37A3, LRRC3B, LRRC4, LRRC43, LRRC4B, LRRC61, LRRC63, LRRC7, LRRC71, LRRC75B, LRRC8B, LRRFIP1, LRRK1, LRRK2, LRRN2, LRTM2, LRWD1, LSM12, LSM14A, LSM14B, LTA, LTB4R, LTBP1, LTBP2,
LTBR, LTC4S, LTO1, LUC7L, LY6E, LY6H, LY6K, LY6S-AS1, LY75, LY75-CD302, LY86-AS1, LY9, LYN, LYNX1, LYPD6, LYPLA1, LYSMD2, LZTS2, LZTS3, MACF1, MACROD1, MACROD2, MACROD2-IT1, MAD1L1, MAD2L1,
MAD2L2, MAEL, MAF, MAF1, MAFA, MAGI2-AS3, MAL2, MAL2-AS1, MALRD1, MAML1, MAMLD1, MAN1A2, MAN1C1, MAN2A2, MAN2B1, MANBAL, MANEAL, MAP1LC3B, MAP1LC3C, MAP1S, MAP2, MAP2K2, MAP2K3, MAP2K6, MAP3K11,
MAP3K13, MAP3K15, MAP3K2, MAP3K6, MAP4K4, MAP7-AS1, MAP7D1, MAP7D2, MAPK1, MAPK12, MAPK13, MAPK4, MAPK6, MAPK6-DT, MAPK7, MAPK8, MAPK8IP3, MAPK9, MAPT, MARCHF10, MARCHF2, MARCHF3, MARCHF9, MARK1, MARK2,
MARK2P12, MASCRNA, MAST1, MAST2, MAT2B, MATK, MATR3, MAU2, MAZ, MB, MB21D2, MBD3, MBD4, MBD6, MBOAT2, MBTPS1, MC1R, MCAM, MCF2L, MCFD2, MCHR2, MCHR2-AS1, MCM4, MCM5, MCMBP,
MCRIP1, MCRIP2, MCTS1, MCU, MDFIC, MDGA1, MDGA2, MDM2, MEAF6, MECP2, MECR, MED13L, MED15, MED16, MED24, MED26, MEDAG, MEF2C, MEF2C-AS1, MEFV, MEGF11, MEGF6, MEGF8, MEIOB, MEIS1,
MELTF-AS1, MEST, MET, Metazoa_SRP, METRNL, METTL13, METTL18, METTL21A, METTL24, METTL2A, MEX3B, MEX3C, MEX3D, MFAP2, MFHAS1, MFSD1, MFSD2A, MFSD2B, MFSD6, MFSD6L, MGAT1, MGAT3, MGAT4A, MGAT4B, MGAT5,
MGAT5B, MGLL, MHENCR, MIA2, MICAL2, MICAL3, MICALL1, MICF, MICU2, MIDEAS, MIDEAS-AS1, MIDN, MIF4GD, MIF4GD-DT, MIIP, MIMS2, MINDY1, MINDY2, MINK1, MIOS, MIR1185-1, MIR1225, MIR1227, MIR1246, MIR1258,
MIR1269B, MIR129-1, MIR129-2, MIR132, MIR138-2, MIR139, MIR152, MIR1538, MIR155HG, MIR17HG, MIR1910, MIR193B, MIR193BHG, MIR196A1, MIR203A, MIR210, MIR210HG, MIR219A2HG, MIR219B, MIR23C, MIR26A1, MIR299, MIR3132, MIR3143, MIR3181,
MIR3186, MIR3187, MIR3188, MIR3195, MIR3199-2, MIR326, MIR331, MIR3621, MIR3665, MIR378C, MIR4257, MIR4290HG, MIR4298, MIR4310, MIR4323, MIR4435-2HG, MIR4449, MIR4450, MIR4481, MIR4487, MIR4492, MIR4497, MIR449C, MIR4505, MIR4655,
MIR4734, MIR4744, MIR4749, MIR4767, MIR498, MIR5003, MIR505, MIR517A, MIR5586, MIR6090, MIR615, MIR661, MIR6720, MIR6729, MIR6736, MIR6775, MIR6779, MIR6799, MIR6816, MIR6855, MIR6880, MIR6888, MIR6892, MIR7155, MIR7161,
MIR8079, MIR874, MIR9-3HG, MIRLET7I, MISP3, MKLN1, MKNK2, MLC1, MLKL, MLLT1, MLLT10, MLNR, MLPH, MLXIP, MLYCD, MMD2, MME, MMP11, MMP17, MMP2, MMP23B, MMP24OS, MMP25, MNDA, MNT,
MNX1, MNX1-AS2, MOAP1, MOCS1, MOK, MON2, MORC2, MORF4L1, MOSMO, MOV10, MOV10L1, MOXD1, MPDZ, MPG, MPHOSPH8, MPPED1, MPRIP, MPST, MPV17L, MRAP2, MRAS, MRC2, MRFAP1L2, MRGBP, MRNIP,
MROH1, MROH5, MROH6, MROH7, MROH7-TTC4, MRPL11, MRPL17, MRPL24, MRPL38, MRPS2, MRPS21P8, MRPS24, MRPS27, MRPS30, MRTO4, MS4A15, MSC, MSC-AS1, MSH5, MSH5-SAPCD1, MSI1, MSI2, MSL2, MSLNL, MSRB1,
MSRB3, MST1R, MT-ND1, MT-TI, MT-TM, MT1F, MT3, MTA1, MTA1-DT, MTA3, MTATP6P3, MTCH2, MTCL1, MTCL2, MTCO1P14, MTCO1P20, MTCO3P12, MTCYBP14, MTCYBP19, MTCYBP45, MTF2, MTG1, MTHFD1, MTHFD1L, MTIF3,
MTMR1, MTMR10, MTMR4, MTMR7, MTND4P25, MTND5P2, MTNR1A, MTOR, MTSS1, MTSS2, MTTP, MTURN, MTUS1, MTUS2, MUC12, MUC16, MUC5B, MUC6, MUCL3, MVB12B, MVD, MVK, MVP, MX1, MXI1,
MXRA7, MXRA8, MYADM, MYADML, MYB, MYBBP1A, MYBL2, MYBPC1, MYCBPAP, MYCL, MYCNOS, MYDGF, MYEF2, MYEOV, MYH14, MYH16, MYL11, MYL12B, MYL2, MYLK, MYO15A, MYO15B, MYO19, MYO1C, MYO1D,
MYO1F, MYO5A, MYO5B, MYO6, MYO7A, MYO7B, MYO9A, MYO9B, MYOC, MYOF, MYRF, MYRIP, MYT1L, MZF1, N4BP3, NAA10, NAA16, NAA38, NAA50P2, NAB1, NAB2, NABP1, NACA2, NACAD, NACC1,
NADK, NADK2, NADSYN1, NAGLU, NAGS, NAIF1, NALF1, NALF2, NAMPT, NAMPT-AS1, NANOS1, NAP1L4, NAPG, NAPRT, NARF, NARS2, NAT16, NAV1, NAV3, NAXE, NAXEP1, NBEAP4, NBN, NBPF1, NBR1
